Organism: Rattus norvegicus
Source: Gene Ontology annotations
Aspect: molecular function
Evidence codes: IEA electronic annotation; ISO sequence orthology; ISS sequence or structural similarity

Genes annotated directly (1):
- Trmt10c (tRNA methyltransferase 10C, mitochondrial RNase P subunit): enables, IEA; ISS; ISO

GO term: tRNA (adenine(9)-N1)-methyltransferase activity
Catalysis of the reaction: adenosine(9) in tRNA + S-adenosyl-L-methionine = H+ + N(1)-methyladenosine(9) in tRNA + S-adenosyl-L-homocysteine.
Identifier: GO:0160106
Synonyms: tRNA (adenine(9)-N(1))-methyltransferase activity; tRNA m(1)A(9)-methyltransferase; tRNA(m(1)G(9)/m(1)A(9))-methyltransferase
Parent terms: is a tRNA (adenine) methyltransferase activity
